# Human alphaherpesvirus 2 tegument serine/threonine protein kinase (gene: UL13)

Organism: Homo sapiens
Source: Enrichr library Virus-Host PPI P-HIPSTer 2020
Set type: human proteins that interact, or are predicted to interact, with a virus or viral protein
Resource: http://phipster.org/

Genes (417):
MAPK4, EIF4A3, PRKY, PDE4D, STK31, ESR1, SBK2, IKBKB, JAK1, PKN1, TEX14, PRKAR2A, MAP2K3, RPS6KC1, DAPK3, MARK3, CCND1, HNRNPA2B1, IRAK4, CD8A, DYRK3, SRC, RYK, DYRK2, MAST2,
CCNA2, TRIB2, CDK7, TNK1, CCNYL1, AURKC, CCND3, YWHAZ, MAP3K5, PDIK1L, PLS3, CTNNB1, MAP4K3, STK4, CCNYL2, STK11, ADCK5, MAP3K1, MAP2K2, CDKN2A, BMPR2, JAK2, ADCK1, DIPK1C, BRCA1,
CDK5R1, MAPK3, STK25, STK24, CTDP1, SGK2, TTN, PPARGC1A, TBCK, DCLK1, COQ8A, TSSK6, RSKR, CCNF, SH3D19, PRKCH, VCP, PCK1, STAC3, RPS6KL1, MAP3K10, ACVRL1, MAST3, TESK2, VARS1,
LCK, ERBB2, SIK3, CAMK2A, PAK4, NCF4, PSKH2, MAPK14, DAAM1, CAB39, PSKH1, MAP4K5, CELSR1, MAPK1, CPNE7, PRKCQ, SBK3, SRMS, BARD1, EIF2AK2, MAP2K7, APP, SH3RF2, PRKACA, NPR1,
HOXB2, SRPK2, PNCK, EML6, YWHAQ, BTK, NIM1K, HSPA4, STK33, SH3YL1, AURKB, ANKEF1, FYN, MAPK12, GLI1, PRKCD, CAMKV, CSNK2A2, RAF1, CHEK2, MAP3K11, PLK3, CSNK1A1, GIN1, KSR2,
WASF1, NEK9, DAPK2, PLEKHA7, TTBK1, CSNK1E, TRIB3, SGK3, GRK4, NRBP2, PRKX, ERBB4, COPB1, CHEK1, STAT1, TAP2, ARAF, ALK, IGF1R, NEK10, PAICS, YWHAH, DIAPH1, MAPKAPK2, PIM3,
GRK7, KANK4, RPS6KA1, IRAK1, GRAPL, CDK10, ROCK2, CDK5R2, CD28, PRKAB2, CCNG2, LMTK3, YWHAB, LYN, PRKCE, RAB24, FMNL1, CCNG1, ADGRG2, BAG3, UBD, CSNK1G2, SH3RF3, CHUK, PDPK2P,
TRIB1, CDKL4, PXK, BCR, PKN3, SQSTM1, GSK3B, EPHA6, PFAS, PLK2, FGFR2, AURKA, ARHGAP23, SBK1, MYLK3, NEK5, PTK6, PRKAA1, AXL, PSMD4, PHKG2, MAP3K4, BRF2, PAK1, HIPK3,
CCNB1, OXSR1, GUCY2D, PAK2, NEK4, HSF5, MATK, TRIM28, NEK7, CDK1, STAT3, SNRK, TP53, CTR9, IRS4, PTK2B, IKBKE, GRK1, SIK1, MAP2K1, USP39, HDAC1, TIE1, MSN, ARHGEF11,
RPL27A, PTK2, TSSK3, STK32C, TSSK4, SSH2, EP300, EVL, CCNA1, DIPK2B, JAK3, MUSK, ATM, EML5, CCNT1, ATP1B1, WEE2, GRK5, IRS1, MYLK2, PRKAR2B, ITPR3, MARK4, PRKD2, STAC,
ACVR2B, MAP3K2, PCLO, FASLG, PHLPP1, COBL, CSK, PRSS3, MACF1, AKT1, PASK, CCND2, DDX3X, TSSK2, ABL1, DOCK5, NOTCH1, FGFR4, CCNE1, CAPN1, CCNL1, VCPIP1, CDK4, SUMO2, GLIS3,
CAMKK2, PKM, RPS6KB1, PHKG1, RAPH1, MMS19, SHANK3, PIM1, MAPK15, STK26, ITK, CDK9, CNPPD1, TGFBR1, FLT1, PRKD3, ARHGAP32, MAP2K5, RUNX1T1, STK32A, NUAK1, UBC, SUMO1, SCYL1, SIRT1,
CDK2, TEC, STK32B, ERN2, GRB2, PRKCB, DIPK1A, DIPK2A, LIMK1, FGFR3, CCNYL3, HSPA8, CABLES1, CSNK1G1, KIT, CDK5, MAPK8, DCLK2, MAK, MAPK7, MYLK, SCYL2, RAD23B, PTPN7, BMX,
ELAVL1, EZR, SFN, MARK2, ACVR1C, NEK3, NRK, ULK4, NDUFA9, CDK13, DYRK1B, MAP3K3, YWHAE, HIPK4, PKDCC, LILRB1, CCNL2, FN1, PRKD1, GRK2, CDK11B, YWHAG, ABL2, EPHA10, DIPK1B,
PRKAR1B, PRKCA, GSK3A, SYK, LATS1, CAB39L, HIPK1, RPS6KA3, CSNK2A3, AKT2, BRAF, GAB2, HCK, CAMKK1, BCCIP, ILK, MAP4K1, CCNY, IRS2, CABLES2, INSR, PRKCZ, PDGFRA, PRKACB, DAPK1,
MYC, PDPK1, MAPK11, MAP3K14, AAK1, CUL1, EGFR, SCYL3, KALRN, STK40, EPHB2, KDR, MAP3K19, MAPKAPK5, RIOK3, RET, CSNK2A1, MAST4, EPHA5, PLK1, CIT, TNK2, ITGA4, NLK, KCNAB1,
TYK2, ERBB3, STKLD1, STK3, CSNK1G3, CCNP, CDKL2, CSNK1A1L, MINK1, PDGFRB, PRKAB1, PLK4, MYLK4, MAP3K8, ADRB2, ENAH, MAP3K7
